# regulation of dendrite development (GO:0050773)

Organism: Caenorhabditis elegans
Source: WormEnrichr library GO Biological Process 2018
Set type: genes annotated to a Gene Ontology biological process

Genes (11):
kpc-1 Y92H12A.2 dli-1 dnc-1 dma-1 dhc-1 mnr-1 hecw-1 unc-116 bicd-1 sax-7
